axon arborization
Mus musculus, Gene Ontology annotations

The process in which the terminal anatomical structures of an axon are generated and organized into branches of specialised projections, or boutons. An axon is the long process of a neuron that conducts nerve impulses, usually away from the cell body to the terminal branches.

Identifier: GO:0140060
Parent terms: is a axonogenesis; is a neuron projection arborization
Aspect: biological process
Evidence codes: IEA electronic annotation; ISO sequence orthology; ISS sequence or structural similarity

Genes annotated directly (1):
- Ssna1 (SS nuclear autoantigen 1): involved in, ISS; IEA; ISO
